Set: akr1b10
Organism: Homo sapiens
Source: Harmonizome dataset GeneRIF Biological Term Annotations
Set type: biological term
Association: gene-biological term associations from literature-supported statements describing functions of genes
Measurement: association by literature curation
aldo-keto reductase family 1, member B10 (aldose reductase). This gene encodes a member of the aldo/keto reductase superfamily, which consists of more than 40 known enzymes and proteins. This member can efficiently reduce aliphatic and aromatic aldehydes, and it is less active on hexoses. It is highly expressed in adrenal gland, small intestine, and colon, and may play an important role in liver carcinogenesis. [provided by RefSeq, Jul 2008] (NCBI Entrez Gene Database, 57016)

Genes (10):
AKR1B10, KRAS, DAPK1, ACACA, CDH1, TIMP3, TP53, SUOX, AKR1B1, NFE2L2
